GO term: regulation of oligodendrocyte progenitor proliferation
Species: Homo sapiens
Database: Gene Ontology annotations
Description: Any process that modulates the frequency, rate or extent of oligodendrocyte progenitor proliferation.
Identifier: GO:0070445
Synonyms: regulation of oligodendrocyte precursor proliferation
Parent terms: is a regulation of neural precursor cell proliferation
Regulates: regulates oligodendrocyte progenitor proliferation
Child terms with annotated genes: negative regulation of oligodendrocyte progenitor proliferation (4); positive regulation of oligodendrocyte progenitor proliferation (2)
Aspect: biological process
Evidence codes: ISS sequence or structural similarity

Genes annotated directly (1):
- PTPRZ1 (protein tyrosine phosphatase receptor type Z1): involved in, ISS

Further genes annotated to more specific terms (6):
CNTF, CNTFR, GDPD2, LRP2, LYN, SIRT2
